Organism: Homo sapiens
Source: ChEA3 tissue library, colon
Content: genes co-expressed with the factor in samples of this tissue

Co-expressed genes (300):
IGFLR1, SH2D1A, CYTIP, EBI3, CD74, C1orf162, GZMK, FOXP3, UBASH3A, TRAV2, TRBV7-2, IL3RA, ETV7, KLHDC7B, FASLG, IFI35, CTLA4, CEBPB, VAMP5, HCST, BLVRA, CARD16, IGKV2D-28, PSMB9, IGKV4-1,
AD000671.6, CLEC1A, TPST2, PTPN7, XXBAC-BPG246D15.9, TRBV5-1, CYTH1, EAF2, PML, TICAM2, MAGEH1, PSMB8, STAC3, TRABD, TRAV27, C19orf53, CARINH, CXCL16, TRAF1, ELL, USF1, ST6GALNAC4, GRB2, RP11-302M6.4, CD52,
CMTM7, RP11-497H16.7, RNF144B, UBE2L6, SNURF, COPE, TRAV19, LAG3, AC241585.1, CCR10, FERMT3, SIRPG, FOLR2, FXYD5, JOSD2, NPL, IGLV7-46, DOK1, FKBP2, SLC29A3, IFFO1, IGHV1-2, CCDC159, IGHV3-66, IGLV4-69,
TPP1, IFITM1, GGT5, TRBV28, TFPT, STX5, IGLV2-11, COL23A1, PHF11, CD200, RBX1, TRAV26-1, NELFE, TRBV6-5, SPOCK2, IGHV3-13, NRROS, TMEM204, UBE2L5, RP11-79P5.10, MIF4GD, BIN3, IGHV3-43, RP11-196G11.1, CEACAM21,
TRAV17, RNASE6, UBE2E2, ARID5A, IGKV1-39, ZNF576, CD5, BACC1, PIN1, CIMAP1B, TNFRSF13B, TMEM26, RAB33A, DTNBP1, TIPE2, IGLV3-19, BORCS8-MEF2B, IFITM3, CDK2AP2, BLOC1S4, IGLV7-43, ABHD8, C2CD4A, BID, PRMT2,
CDPF1, BRK1, PLD4, DNAJC15, PFN1, KMO, TRBV15, IGLV2-8, TAPBP, RGS10, OLFML3, KCNA3, HAUS7, SNU13, ZNF691, SRPRB, DAD1, COMMD7, FAM110A, CHMP6, NKG7, FCER1G, B3GAT3, NFKBID, TCHP,
RNF146, IGHV1-24, TIGAR, RNF122, BOLA3, GOLGA7, MEI1, TMEM175, AUP1, DDX49, BANK1, RP5-874C20.8, RNF25, HBA1, PARP3, CCN4, FARS2, IGHV1-69-2, F8A3, MRPL52, C14orf119, SLC31A2, RP11-404P21.8, TMED5, IGHV1-18,
DENND2D, CXCR3, RAD23A, IL22, NOL7, POU2AF1, NDUFA7, GNG10, LRRC24, OXNAD1, TBC1D31, SGF29, GALT, IGLV3-9, DR1, ABCC11, UBXN11, CAPZB, BABAM1, KXD1, NAA16, SLC75A1, RABGGTA, APBA3, ZNF706,
IGHV4-34, SH3BGRL3, MAP1LC3A, TRAV8-6, ZBTB17, RP11-61L23.2, TRIP4, ADPRH, AC245100.1, MPV17, CTC-487M23.8, CENPM, RANBP3, SLC22A17, GMIP, TMIGD2, SGSM3, P2RY6, IGHV4-28, TMEM217, CD247, PLPP5, ZNF346, LYL1, UBE2F,
SNX8, MAT2B, ZNF71, IFIH1, AC011513.3, ZNF606, NRF1, STARD5, WDR91, MSRB1, TRAV8-2, HSPA12B, RP11-20I23.3, TTLL4, OST4, PEX16, CCDC167, C10orf55, CARD19, IRF9, POLR2I, IGHV3-15, IGKV2-24, EHD1, SLC35A4,
TRAV38-2DV8, MARCHF3, WASH3P, SNAPC2, PRR16, DDX20, TNFRSF4, SNX20, ADGRF3, IFITM2, YIPF2, TBC1D10A, CD28, LAMTOR1, YIPF1, ZNF226, XRCC1, CASP1, TMSB4XP4, NDUFB6, HGF, NAA38, CTB-133G6.1, PCED1B, SCML4,
IAH1, NECAP2, CCL17, IGHV3-49, DPM2, PSMD10, IGLV5-45, CYP7B1, EXOC3L2, IGHV3-74, C1R, SPA17, IGLV1-40, EMC4, RETREG3, PEX14, P2RY10, OTUB1, TMEM134, TMEM258, DHRS4, RP11-977G19.10, RP11-262H14.5, SIDT1, MS4A4A

Transcription factor: BATF (basic leucine zipper ATF-like transcription factor)
